# Tcf7 (transcription factor 7, T cell specific)

Organism: Mus musculus
Source: DoRothEA
Confidence scale: A (highest, curated) to E (lowest, predicted from motifs or co-expression)

Confidence C, positive mode of regulation (58):
- Ankrd28 (ankyrin repeat domain 28)
- Antxr2 (anthrax toxin receptor 2)
- Arhgap15 (Rho GTPase activating protein 15)
- Axin2 (axin 2)
- Bcl2 (B cell leukemia/lymphoma 2)
- Birc3 (baculoviral IAP repeat-containing 3)
- Birc5 (baculoviral IAP repeat-containing 5)
- Camk4 (calcium/calmodulin-dependent protein kinase IV)
- Ccnd1 (cyclin D1)
- Ccnd2 (cyclin D2)
- Cd86 (CD86 antigen)
- Cdk17 (cyclin dependent kinase 17)
- Cdyl (chromodomain protein, Y chromosome-like)
- Coro1c (coronin, actin binding protein 1C)
- Cpped1 (calcineurin-like phosphoesterase domain containing 1)
- Crem (cAMP responsive element modulator)
- Dmd (dystrophin, muscular dystrophy)
- Dock10 (dedicator of cytokinesis 10)
- Dst (dystonin)
- Etl4 (enhancer trap locus 4)
- Fyb1 (FYN binding protein 1)
- Gpr15 (G protein-coupled receptor 15)
- Grm7 (glutamate receptor, metabotropic 7)
- Gtf2f2 (general transcription factor IIF, polypeptide 2)
- Hbs1l (Hbs1-like (S. cerevisiae))
- Ikzf1 (IKAROS family zinc finger 1)
- Ikzf3 (IKAROS family zinc finger 3)
- Kcnk1 (potassium channel, subfamily K, member 1)
- Lef1 (lymphoid enhancer binding factor 1)
- Map3k1 (mitogen-activated protein kinase kinase kinase 1)
- Marchf8 (membrane associated ring-CH-type finger 8)
- Mmp20 (matrix metallopeptidase 20 (enamelysin))
- Nkd1 (naked cuticle 1)
- Numb (NUMB endocytic adaptor protein)
- Pde7a (phosphodiesterase 7A)
- Phactr1 (phosphatase and actin regulator 1)
- Plec (plectin)
- Prr5l (proline rich 5 like)
- Ptprc (protein tyrosine phosphatase receptor type C)
- Qpct (glutaminyl-peptide cyclotransferase (glutaminyl cyclase))
- Rbpj (recombination signal binding protein for immunoglobulin kappa J region)
- Rgs6 (regulator of G-protein signaling 6)
- Rhoh (ras homolog family member H)
- Rin3 (Ras and Rab interactor 3)
- Rtn4 (reticulon 4)
- Skap1 (src family associated phosphoprotein 1)
- Snai2 (snail family zinc finger 2)
- Sox6 (SRY (sex determining region Y)-box 6)
- Sp100 (nuclear antigen Sp100)
- Tcf3 (transcription factor 3)
- Tgfbr3 (transforming growth factor, beta receptor III)
- Tnfrsf11b (tumor necrosis factor receptor superfamily, member 11b (osteoprotegerin))
- Tnfrsf19 (tumor necrosis factor receptor superfamily, member 19)
- Trio (triple functional domain (PTPRF interacting))
- Usp48 (ubiquitin specific peptidase 48)
- Wnk1 (WNK lysine deficient protein kinase 1)
- Zbtb20 (zinc finger and BTB domain containing 20)
- Zfpm2 (zinc finger protein, multitype 2)
